Organism: Homo sapiens
Source: Enrichr library ARCHS4 TFs Coexp
Set type: genes whose expression correlates most with the named gene across public RNA-seq samples
Resource: http://amp.pharm.mssm.edu/archs4

Genes (299):
CROCCP2, TRIM73, CHFR, TRMT10B, RP11-624J6.2, AC110926.4, PCDHB1, CHST12, AC156455.2, ZNF273, CCDC62, RP11-583F2.1, CMB9-22P13.1, ZNF506, METTL21A, ZNF396, MGAT4C, ORC4, XKR9, RNFT2, RP1-217P22.2, LY6G5C, SERF1A, ZNF90, OPA3,
SRP14, BNIP3P37, CFAP74, AAMDC, CTD-2161E19.1, SH2D3A, SEC14L4, RP11-307A17.2, SNRNP35, ZNF714, DOCK8-AS1, CCDC122, CEACAM22P, ZNF431, XXBAC-BCX105G6.12, ZNF556, PDZD7, CCNB3P1, RP11-570L14.1, HAP1, RP11-804M7.1, OR13I1P, PCDHA9, GTF2IRD2, PAAF1,
RP11-208P4.1, ZNF100, ZNF382, METTL2B, CHCHD5, CATSPERG, DBT, C9orf85, ZNF716, ZNF891, EBPL, LYRM4, SERF1B, ZSCAN5A, CMC2, IL12RB1, AC005086.1, HERC2P5, ZNF8, NDUFV3, LPO, KIR3DX1, L2HGDH, TLCD2, OLA1P2,
KIN, FAM221A, CFAP299, MCF2L2, DISP2, SBF2, AC005281.1, ZNHIT3, FAM110D, TSLIG3C, ADAMTS4, ATG10, RP11-270M14.1, EXOC4, IHO1, AC008686.1, LINC02210, RP1-34L19.1, ERCC4, CCDC27, CFAP97D1, CRX, TVP23C, MTF2, RPS6KA5,
IPO5P1, ZNF26, ZNF665, PSMD10P2, TJAP1, C4orf36, RP11-515E23.1, MSH5, ZNF23, LRRC74B, NRADDP, KCNG4, GFOD2, SPACA6, RP5-1000K24.2, ORC6, ZNF850, PCDHGA6, MTND4P30, ZNF793, TOGARAM2, LHFPL5, MTND1P10, YWHAQP5, ZNF626,
MRPS17, SLC25A16, TMEM266, GABPB2, OR7A17, DDX25, ZBTB25, RPS26P54, AP006285.1, GOSR1, KCNJ15, PGBD4, PDE4C, RNF223, MED15P9, UBOX5, NAP1L6P, POLN, SPIRE2, SPINK9, ZNF283, KIF6, NUGGC, OR7D2, SLC36A2,
IRF2BPL, CFAP221, AC138517.4, NMNAT1, EFCAB11, PLPP2, OLAH, NPFFR1, RP11-153I24.5, SPC25, ZNF766, C2orf92, USP8, SLC27A5, TMEM116, BNIP3P28, RP5-1132H15.3, CTD-2245F17.3, CTD-2521M24.4, ZNF99, IZUMO2, KCTD19, TMEM192, ZBTB8B, SLC16A7,
CDHR4, SDHAF4, TIPE1, RP11-111M22.2, AC016712.1, ATP1A4, RPP14, ZNF713, E2F3P2, L3MBTL1, RASGRP3, AMD1P4, RILPL1, SPIN2A, ASB18, RP11-331G2.6, RP11-44F14.1, RPL17P41, ZNF788P, RUFY2, RP11-983G14.3, RSPH3, AP4S1, CCDC38, RPSAP36,
PTGER4, ZNF445, ZNF674, ZNF268, FAAP24, HERC2P8, CTC-543D15.1, C17orf75, CTR9, AC010287.1, SPRYD4, AK7, AL365202.1, C5AR2, TMEM105, RPAIN, P2RX5-TAX1BP3, ZNF197, LRRC57, CTB-134H23.3, ZNF726, AL354828.2, CA5A, RPL13AP17, AC111200.2,
F2RL3, PCDHB13, AC073065.3, OPHN1, BTBD7P1, IFT22, FAM177A1, RP11-687F6.4, ZBTB3, TMEM213, C2orf81, RP13-130D24.1, WNT9B, RP11-226L15.1, RP11-849H4.2, ADAMTS7P4, NICN1, RP11-648O15.1, MORN3, PSPN, OR7E94P, ZNF791, CNKSR3, ZNF620, RP11-339B9.1,
CCDC198, HCAR1, AL353898.1, ZNF738, ACBD7, C3orf62, MYCBPAP, ZBTB8A, SLC35E3, SCAND2P, AP006285.2, DRAXIN, GEMIN6, CTC-281F24.3, USHBP1, KB-1980E6.2, TCEANC2, SPATA31A7, DNAAF6, RP1-296G17.3, PKIB, VENTXP4, CTD-2542C24.2, MTCO1P25, ODAPH,
MDS2, DRC8, SLC9A4, SLC26A8, CATIP, LRRC36, MPLKIP, KLHL36, PDCD6IPP2, TSPAN10, PTGR2, ZNF625-ZNF20, TMPRSS11BNL, RPS26P55, FBXO36, C1orf167, ZC3H8, XPNPEP3, MGC2752, IFT81, RP11-586D19.1, RP11-1348G14.1, HMGB1P39, NEK5

Gene list: ZNF20 human tf ARCHS4 coexpression
